Organism: Homo sapiens
Source: ChEA3 tissue library, colon
Content: genes co-expressed with the factor in samples of this tissue

Co-expressed genes (300):
NRIP1, LNX2, ROCK2, LMBRD2, CSNK1G3, ARFGEF1, ERBIN, RSF1, LATS1, ASAP2, KIAA0232, EEA1, UTP14C, USP12, CD2AP, GOLGA4, ARHGAP5, LCOR, ZFP91, MAPK6, CCDC186, ARFGEF2, ARHGEF12, NCKAP1, PTK2,
FNBP1L, KIF5B, BMP2K, ARHGAP21, CHD9, ATE1, BRWD3, STRN, PIK3C2A, PANK3, RB1CC1, IQGAP1, RPS6KA3, PURA, TBL1XR1, TMED7, DMXL1, DNAJC13, IBTK, RAB22A, DNAJC21, SH3D19, PPP1CB, ARHGAP35, CCDC6,
SPRED1, NIPBL, ATL3, PTBP3, GCC2, SLC30A9, ERMP1, ZNF33B, ASB7, PRKAA1, HOOK1, SOS2, TMOD3, MYO6, PYROXD1, TRIP12, TM9SF3, KLHDC10, RAB3GAP2, FAM20B, BLTP1, PDZD8, AFTPH, WWP1, DNAJC3,
ARHGAP42, SCARB2, ZNF33A, LNPK, AKAP9, MAP3K2, KTN1, SLC35F5, MAP4K3, CSDE1, DENND4C, ZNF252P, GAREM1, EFR3A, UFL1, C1GALT1, ANKIB1, IPO8, SCYL2, KIF13A, ZBTB41, RAB3GAP1, PHKB, USF3, TMF1,
BIVM-ERCC5, DLG1, SMC5, PTPRK, RALGAPB, MAN2A1, RAB11A, ASH1L, SCAF11, PPM1A, LRP6, TRIM44, ABCD3, SACK1B, ITCH, PGGT1B, CDC40, TOMM70, ATP11B, CRYBG3, ATAD1, AGGF1, DENND1B, FGD6, TRIP11,
RSBN1, UBN2, TOPORS, EHF, SNX13, PDS5B, SLAIN2, TLK1, ACBD5, NUDT4, SLC25A24, STXBP3, VPS54, UBE3A, FCHO2, CARNMT1, RNF6, TRAK2, ZBTB38, UBR1, RASA1, EML4, MSH3, MINDY3, PPP6R3,
TASOR, HECTD1, SH3BGRL2, PARD3, RAD21, MIB1, SIKE1, ZNF644, AP1G1, STRBP, CEP350, GNAQ, ZNF106, NF1, SLK, LY75-CD302, NCOA2, BLTP3B, AKAP11, WAPL, SLC30A1, DIAPH2, BIRC6, RC3H1, TMEM87B,
ATP2B1, LTN1, PHF3, EPS8, BPNT2, COG3, ARFGEF3, RAD50, FNDC3A, TTC3, VWA8, DSG2, VPS35, GOPC, PHACTR2, EFCAB14, SOS1, ZNF148, MAGI3, HELZ, SLC25A46, KCTD3, GSK3B, SLC44A1, CLTC,
OPA1, DICER1, TCEA1P2, IREB2, ADAM10, CLOCK, SPTBN1, REEP3, APC, URI1, COPB1, TAX1BP1, TMEM181, SECISBP2L, SLC2A13, OSBP, RANBP2, CDC42BPA, TRPM7, ZBTB44, UHMK1, SEC23A, SLC38A1, AFDN, CLCN3,
CXADR, CCSER2, CLEC3A, WASHC5, ECPAS, FRS2, MED13, DYNC1LI2, BOD1L1, ZDHHC21, DNAJB14, UBR2, PLA2R1, BRD10, GDAP2, ATP8B1, ZNF12, DENND11, KIF21A, PBRM1, POF1B, CNOT1, NBR1, CASK, ARHGAP32,
IQGAP2, ADD3, NDUFS1, CHIC1, AC096949.1, DDI2, FBXO34, SEMA3C, KIF3B, ZNF24, USO1, KLF3, SPTLC2, AQR, GDI2, SP1, SOCS6, SPG11, HIPK3, FKTN, TMEM135, DGKH, TJP1, PCMTD1, VPS13C,
GFPT1, IPMK, ZFYVE9, XIAP, INPP4B, FAM199X, STXBP5, MGAT4A, RP11-284B18.3, UBTD2, N4BP2, SLC41A2, G3BP2, ENPP4, TMEM123, DYRK2, NBAS, CMTM4, USP24, FMR1, LONP2, SLC67A2, ZNF28, GAB1, SHLD2

Transcription factor: ZHX1 (zinc fingers and homeoboxes 1)
